GOBP_REGULATION_OF_ANTIGEN_RECEPTOR_MEDIATED_SIGNALING_PATHWAY
Mus musculus, MSigDB 2026.2.Mm, GO biological process

regulation of antigen receptor-mediated signaling pathway

Exact source: GO:0050854

Members (85):
Ada, Bcl10, Btn2a2, Btnl2, Btrc, Card11, Cbl, Cblb, Ccr7, Cd160, Cd19, Cd22, Cd226, Cd274, Cd28, Cd300a, Cd5, Cd72, Cd80, Cd81, Cd86, Ceacam1, Cmtm3, Csk, Ctla4,
Cyld, Dgkz, Dusp22, Dusp3, Elf1, Ezr, Fcer1g, Fcmr, Fcrl5, Fgl1, Foxp1, Fyn, Gcsam, Gps2, Ikbkg, Itpripl1, Kcnn4, Lag3, Laptm5, Lck, Lgals3, Lipa, Lpxn, Lyn, Malt1,
Nck1, Nectin2, Nfam1, Pawr, Pdcd1, Pdcd1lg2, Phpt1, Plcl2, Prkch, Prkd2, Prnp, Ptpn11, Ptpn2, Ptpn22, Ptpn6, Ptprc, Ptprj, Pvrig, Rab29, Rc3h1, Rela, Rps3, Sh2d1a, Sla2, Slc39a10,
Stap1, Taok3, Tespa1, Thy1, Trat1, Ubash3a, Ubr2, Usp12, Usp46, Usp9x
